Organism: Homo sapiens
Source: GenCC gene-disease validity submissions

Genes (1):
- NHLH2 (nescient helix-loop-helix 2): limited (unknown, Labcorp Genetics (formerly Invitae)) PMID:9090387 PMID:34494548; limited (autosomal recessive, PanelApp Australia) PMID:35066646

Disease: hypogonadotropic hypogonadism 27 without anosmia
Identifier: MONDO:0030684
